Structure: ASE
Species: Caenorhabditis elegans
Database: WormBase anatomy annotations
Description: Neuron class of two ciliated neurons that are part of the amphid sensilla; the endings are in the amphid channel, which is open to the outside
Identifier: WBbt:0005663
Parent terms: is a amphid neuron; is a chemosensory neuron; is a carbon dioxide sensory neuron
Child terms with annotated genes: ASER (2064); ASEL (622)
Further genes annotated only to more specific terms: 2085

Genes expressed here: enriched, WBPaper00061340 (300):
nop-1, trr-1, bmk-1, K07A1.15, col-111, F45D11.5, erh-2, fbxb-60, sas-5, fbxb-75, M01D1.12, hsp-16.41, C36B1.14, F26F4.8, droe-4, sdz-5, clec-12, rpa-1, gmn-1, T27F6.1, hil-2, sdz-4, ndc-80, toe-2, mcm-6,
fbxb-108, T28C6.10, ctf-4, rfc-3, mcm-3, crn-1, ctf-8, F57G9.3, orc-3, rbm-3.1, aspm-1, Y23H5A.2, clec-196, tost-1, rol-8, rsa-2, rba-1, clc-24, F15A4.2, mel-28, srt-28, T25E12.6, bra-1, T19H12.2, lron-11,
Y41D4A.3, F39F10.4, mcm-2, M163.8, Y82E9BR.17, his-24, cya-1, bub-1, fbxa-103, hlh-14, mcm-7, W08F4.13, atz-1, fbxl-5, sdz-14, fbxb-18, kbp-2, fzy-1, F53H1.4, mdf-2, gmap-1, orc-1, fbxc-14, tofu-6, mcm-4,
C52A10.3, ZK930.6, smc-4, tyms-1, lelo-3, pola-1, fbxb-67, her-1, hasp-1, Y116F11A.1, cyb-1, F48E3.6, fbxb-78, T24C4.2, hcp-6, fbxb-26, srt-42, kle-2, skpt-1, sto-1, Y106G6H.16, inx-2, pif-1, unc-61, cav-1,
fbxl-2, Y94H6A.3, cdt-1, fbxb-36, C08F8.15, cdl-1, Y51H7C.15, F33H2.3, srt-41, lbp-1, sptf-1, fbxb-62, Y71F9AL.6, cye-1, ins-2, Y45G5AM.5, zeel-1, C08F1.6, mix-1, R04A9.7, chaf-1, F36H5.13, K02B12.2, lin-53, ify-1,
rgs-11, div-1, fbxb-51, F49B2.9, ced-8, kvs-2, nhr-67, rnst-2, C24H12.1, tir-1, C08F1.10, Y17G9B.11, capg-2, zen-4, fbxb-35, fbxb-71, K03H1.7, cec-8, T04D1.2, cyd-1, fbxb-66, C06E1.1, fbxb-41, fbxc-18, F29G9.1,
Y47G6A.31, lelo-4, lig-1, duxl-1, gem-4, fbxb-52, C43D7.8, fbxb-88, fbxb-37, cpf-1, B0222.1, C12D5.4, ztf-11, F58D2.3, C03D6.9, Y27F2A.8, pri-2, F55C9.14, his-3, unc-39, skr-21, W04A8.3, F33E2.5, unc-84, T24B8.3,
fbxb-65, B0281.5, fbxb-25, pcn-1, fbxc-29, Y17G9B.2, set-1, Y71F9AL.7, hcp-2, Y69A2AR.28, T27A1.2, fbxb-100, acs-4, fbxb-10, Y75B8A.18, fbxc-20, F34D6.1, C33E10.1, fbxb-54, ceh-43, C40A11.4, lin-32, Y47D3A.1, hmg-1.1, F45C12.17,
ngn-1, rfc-4, fbxb-102, air-2, fbxb-40, cnt-2, clec-266, trt-1, fbxb-15, Y45G5AM.7, cutl-20, hcp-4, cht-1, srx-50, T03F1.6, his-32, sdz-28, Y46G5A.8, fbxb-1, Y37E3.30, fbxb-11, zyg-9, cdk-2, smo-1, C09G4.4,
sas-7, C39B5.2, cks-1, citk-2, fbxb-107, fbxb-70, mcm-5, pold-2, cdk-1, zip-8, vrk-1, pcmd-1, tim-1, fbxc-36, dmd-5, dsl-2, hil-3, M03B6.4, mom-5, fbxb-45, ceh-37, rnr-1, C41D11.9, fbxb-7, mis-12,
rpa-2, chk-1, T19C3.5, K12H6.6, ctf-18, F10C1.9, Y82E9BR.1, K04G2.10, ces-1, K01A6.5, fbxb-104, rga-4, olrn-1, rif-1.1, knl-2, rbm-3.2, F14B6.3, T05D4.2, ced-11, lin-35, dgn-1, gfi-3, arrd-1, dsl-1, C03C10.5,
isw-1, T27F6.10, hlh-16, sws-1, rnr-2, W04A8.1, C50F4.6, top-2, cyb-3, fbxb-19, atg-10, fbxb-72, pup-2, F44E5.5, F21D9.11, zig-4, sgo-1, acs-2, T02G6.5, fbxb-8, F22E5.20, jmjd-3.2, spdl-1, fbxc-25, zip-7
